demyelination
Homo sapiens, Harmonizome dataset GeneRIF Biological Term Annotations

Set type: biological term
Association: gene-biological term associations from literature-supported statements describing functions of genes
Measurement: association by literature curation

Genes (31):
- CLDN11 (claudin 11)
- CRYAB (crystallin alpha B)
- MMP12 (matrix metallopeptidase 12)
- MPZ (myelin protein zero)
- IFNG (interferon gamma)
- MBP (myelin basic protein)
- CALR (calreticulin)
- P2RY12 (purinergic receptor P2Y12)
- AQP1 (aquaporin 1 (Colton blood group))
- AIRE (autoimmune regulator)
- GJB1 (gap junction protein beta 1)
- IRF1 (interferon regulatory factor 1)
- NFASC (neurofascin)
- MOG (myelin oligodendrocyte glycoprotein)
- LIF (LIF interleukin 6 family cytokine)
- CST7 (cystatin F)
- HLA-DRB1 (major histocompatibility complex, class II, DR beta 1)
- STAT1 (signal transducer and activator of transcription 1)
- KLK6 (kallikrein related peptidase 6)
- NOTCH3 (notch receptor 3)
- MAG (myelin associated glycoprotein)
- ATG5 (autophagy related 5)
- SOD2 (superoxide dismutase 2)
- FGD4 (FYVE, RhoGEF and PH domain containing 4)
- PMP22 (peripheral myelin protein 22)
- CBS (cystathionine beta-synthase)
- BDNF (brain derived neurotrophic factor)
- MYT1 (myelin transcription factor 1)
- APOE (apolipoprotein E)
- AQP4 (aquaporin 4)
- MPO (myeloperoxidase)
